Organism: Homo sapiens
Source: Harmonizome dataset COMPARTMENTS Text-mining Protein Localization Evidence Scores
Set type: cellular component
Association: protein-cellular component associations from automated text-mining of biomedical literature
Measurement: association by text-mining

Genes (10):
NPNT ITGA8 TNC SEBOX FN1 MYH11 VCL GDNF TGFB1 SPP1

Gene set: integrin alpha8-beta1 complex
An integrin complex that comprises one alpha8 subunit and one beta1 subunit. (Gene Ontology, GO_0034678)
